Organism: Homo sapiens
Source: Gene Ontology annotations (part 1 of 3)
Aspect: cellular component
Evidence codes: IBA biological aspect of ancestor; IDA direct assay; IEA electronic annotation; NAS non-traceable author statement; TAS traceable author statement

Genes annotated directly (6):
- SRP14: part of, IDA PMID:18089836; TAS PMID:2557625; NAS PMID:34208095; IEA; 1 more
- SRP19: part of, TAS PMID:1678319; IDA PMID:18089836; NAS PMID:34208095; IBA
- SRP54: part of, IDA PMID:18089836; NAS PMID:34208095; IBA
- SRP68: part of, TAS PMID:10618370; IDA PMID:18089836; NAS PMID:34208095; IEA; 1 more
- SRP72: part of, IDA PMID:18089836; NAS PMID:34208095; IBA
- SRP9: part of, NAS PMID:17154533; NAS PMID:34208095; IBA

Genes annotated directly: part of, IEA (156):
Homo sapiens (human) Metazoan signal recognition particle RNA (ENSG00000273524.1), LOC105374041, Homo sapiens (human) Metazoan signal recognition particle RNA (ENSG00000277118.1), Homo sapiens (human) Metazoan signal recognition particle RNA (ENSG00000278640.1), Homo sapiens (human) Metazoan signal recognition particle RNA (ENSG00000277668.1), COPB2-DT, LOC105374981, Homo sapiens (human) HSALNT0388430, TRPM7-DT, Homo sapiens (human) Metazoan signal recognition particle RNA (ENSG00000278250.1), Homo sapiens (human) Metazoan signal recognition particle RNA (ENSG00000273986.1), Homo sapiens (human) HSALNT0317441, Homo sapiens (human) Metazoan signal recognition particle RNA (ENSG00000237611.2), LOC124903341, LOC105376325, LOC105369631, JPX, LINC00391, HNF1A-AS1, Homo sapiens (human) Metazoan signal recognition particle RNA (ENSG00000277127.1), Homo sapiens (human) HSALNT0278727, LINC01524, DENND6A-DT, GNPNAT1-DT, LOC124903629,
Homo sapiens (human) Metazoan signal recognition particle RNA (ENSG00000278459.1), Homo sapiens (human) Metazoan signal recognition particle RNA (ENSG00000274079.1), Homo sapiens (human) Metazoan signal recognition particle RNA (ENSG00000278785.1), Homo sapiens (human) Metazoan signal recognition particle RNA (ENSG00000278100.1), Homo sapiens (human) Metazoan signal recognition particle RNA (ENSG00000276532.1), FTX, Homo sapiens (human) novel transcript, antisense to SLC2A11, ZBED5-AS1, Homo sapiens (human) non-protein coding lnc-SMTN-2:1, Homo sapiens (human) Metazoan signal recognition particle RNA (ENSG00000273950.1), LINC02245, Homo sapiens (human) non-protein coding lnc-STX8-1:3, LINC02102, RN7SL3, Homo sapiens long non-coding RNA NONHSAT192703.1, TSPOAP1-AS1, Homo sapiens (human) HSALNT0279326, LOC105378224, Homo sapiens (human) Metazoan signal recognition particle RNA (ENSG00000275808.1), Homo sapiens (human) non-protein coding lnc-STX8-1:10, LOC105377489, Homo sapiens (human) non-protein coding lnc-STX8-1:7, Homo sapiens (human) HSALNT0279325, Homo sapiens (human) novel transcript, Homo sapiens (human) Metazoan signal recognition particle RNA (ENSG00000274206.1),
Homo sapiens (human) HSALNT0282329, HDAC11-AS1, Homo sapiens (human) Metazoan signal recognition particle RNA (ENSG00000274357.1), Homo sapiens (human) Metazoan signal recognition particle RNA (ENSG00000277473.1), Homo sapiens (human) Metazoan signal recognition particle RNA (ENSG00000273725.1), SNAP25-AS1, Homo sapiens (human) Metazoan signal recognition particle RNA (ENSG00000277740.1), LINC00578, Homo sapiens (human) HSALNT0279327, LOC105378179, GOLGA2P5, SDHAP2, ELF2-DT, Homo sapiens (human) non-protein coding lnc-ELMOD2-2:1, Homo sapiens (human) Metazoan signal recognition particle RNA (ENSG00000275362.1), Homo sapiens (human) Metazoan signal recognition particle RNA (ENSG00000276123.1), LOC105371756, Homo sapiens (human) Metazoan signal recognition particle RNA (ENSG00000280502.1, ENSG00000281029.1), Homo sapiens (human) Metazoan signal recognition particle RNA (ENSG00000276359.1), Homo sapiens (human) Metazoan signal recognition particle RNA (ENSG00000275696.1), Homo sapiens (human) Metazoan signal recognition particle RNA (ENSG00000276645.1), CTTN-DT, Homo sapiens (human) Metazoan signal recognition particle RNA (ENSG00000273846.1), LOC124901404, Homo sapiens (human) Metazoan signal recognition particle RNA (ENSG00000276096.1),
MID1IP1-AS1, SNX3-AS1, Homo sapiens (human) Metazoan signal recognition particle RNA (ENSG00000274660.1), Homo sapiens (human) Metazoan signal recognition particle RNA (ENSG00000276525.1), MIR217HG, Homo sapiens (human) HSALNT0229752, Homo sapiens (human) non-protein coding lnc-FNDC10-1:6, Homo sapiens (human) Metazoan signal recognition particle RNA (ENSG00000277446.1), Homo sapiens (human) Metazoan signal recognition particle RNA (ENSG00000277168.1), LOC107984704, Homo sapiens (human) non-protein coding lnc-STX8-1:9, Homo sapiens (human) Metazoan signal recognition particle RNA (ENSG00000275788.1), Homo sapiens (human) Metazoan signal recognition particle RNA (ENSG00000273979.1), Homo sapiens (human) Metazoan signal recognition particle RNA (ENSG00000277141.1), Homo sapiens (human) Metazoan signal recognition particle RNA (ENSG00000268154.2), Homo sapiens (human) Metazoan signal recognition particle RNA (ENSG00000276396.1), Homo sapiens (human) HSALNT0174132, LOC101928510, RN7SL1, Homo sapiens (human) non-protein coding lnc-KIAA0930-1:7, Homo sapiens (human) Metazoan signal recognition particle RNA (ENSG00000196274.5), RCAN2-DT, Homo sapiens (human) Metazoan signal recognition particle RNA (ENSG00000277308.1), LOC107987043, Homo sapiens (human) Metazoan signal recognition particle RNA (ENSG00000276493.1),
LOC107984948, Homo sapiens (human) Metazoan signal recognition particle RNA (ENSG00000283438.1), Homo sapiens (human) Metazoan signal recognition particle RNA (ENSG00000274711.1), Homo sapiens (human) Metazoan signal recognition particle RNA (ENSG00000276213.1), LINC02363, LINC03117, Homo sapiens (human) non-protein coding lnc-ASXL1-1:1, Homo sapiens (human) Metazoan signal recognition particle RNA (multiple genes), Homo sapiens (human) Metazoan signal recognition particle RNA (ENSG00000277233.1), Homo sapiens (human) Metazoan signal recognition particle RNA (ENSG00000277250.1), Homo sapiens (human) Metazoan signal recognition particle RNA (ENSG00000278702.1), Homo sapiens (human) Metazoan signal recognition particle RNA (ENSG00000277605.1), Homo sapiens (human) HSALNT0357127, LOC124909475, Homo sapiens (human) HSALNT0388429, LINC02304, Homo sapiens (human) Metazoan signal recognition particle RNA (ENSG00000277385.1), Homo sapiens (human) Metazoan signal recognition particle RNA (ENSG00000203411.3), RN7SL2, Homo sapiens (human) non-protein coding lnc-LRR1-1:1, LHFPL3-AS2, Homo sapiens (human) Metazoan signal recognition particle RNA (ENSG00000278109.1), Homo sapiens (human) novel transcript, antisense to ARL15, CSTF3-DT, Homo sapiens (human) HSALNT0405161,
LINC00310, Homo sapiens (human) Metazoan signal recognition particle RNA (ENSG00000276782.1), Homo sapiens (human) Metazoan signal recognition particle RNA (ENSG00000283636.1), SEC24B-AS1, Homo sapiens (human) Metazoan signal recognition particle RNA (ENSG00000275975.1), Homo sapiens (human) non-protein coding lnc-CREG1-3:5, INTS6-AS1, Homo sapiens (human) Metazoan signal recognition particle RNA (ENSG00000274883.1, ENSG00000275602.1, ENSG00000277055.1), BHLHE40-AS1, Homo sapiens (human) Metazoan signal recognition particle RNA (ENSG00000203573.4), LOC105371143, SBF2-AS1, LOC100507443, Homo sapiens (human) ncRNA, Homo sapiens (human) Metazoan signal recognition particle RNA (ENSG00000276713.1), Homo sapiens (human) Metazoan signal recognition particle RNA (ENSG00000275587.1, ENSG00000278770.1), APTR, Homo sapiens (human) HSALNT0302832, Homo sapiens (human) non-protein coding lnc-STX8-1:4, Homo sapiens (human) HSALNT0276967, LOC124903997, ABR-AS1, Homo sapiens (human) Metazoan signal recognition particle RNA (ENSG00000274135.1), Homo sapiens (human) Metazoan signal recognition particle RNA (ENSG00000278701.1), Homo sapiens (human) Metazoan signal recognition particle RNA (ENSG00000273975.1),
Homo sapiens (human) Metazoan signal recognition particle RNA (ENSG00000275680.1), Homo sapiens (human) HSALNT0003391, LOC112268239, Homo sapiens (human) Metazoan signal recognition particle RNA (ENSG00000276988.1), Homo sapiens (human) non-protein coding lnc-NCOA2-1:2, Homo sapiens (human) Metazoan signal recognition particle RNA (ENSG00000275978.1)

Complexes and other annotated entities (1451):
- HSALNT0046486: part of, IEA
- non-protein coding lnc-ZNF33A-11:1: part of, IEA
- HSALNT0256618: part of, IEA
- novel transcript, antisense to MASP1: part of, IEA
- HSALNT0283758: part of, IEA
- non-protein coding lnc-PXT1-1:1: part of, IEA
- non-protein coding lnc-PDZRN4-2:1: part of, IEA
- non-protein coding lnc-GSN-3:1: part of, IEA
- non-protein coding lnc-STOX2-10:1: part of, IEA
- non-protein coding lnc-DNAJC3-3:1: part of, IEA
- HSALNT0277175: part of, IEA
- non-protein coding lnc-C2orf71-6:1: part of, IEA
- HSALNT0281843: part of, IEA
- HSALNT0162868: part of, IEA
- non-protein coding lnc-EPCAM-8:2: part of, IEA
- HSALNT0081341: part of, IEA
- HSALNT0354504: part of, IEA
- non-protein coding lnc-ADM2-3:1: part of, IEA
- LHRI_LNC32.1: part of, IEA
- non-protein coding lnc-TRAM1-3:1: part of, IEA
- non-protein coding lnc-SCARF2-4:1: part of, IEA
- non-protein coding lnc-PPARGC1B-2:1: part of, IEA
- non-protein coding lnc-MAGIX-2:1: part of, IEA
- non-protein coding lnc-CUL1-1:2: part of, IEA
- HSALNT0023781: part of, IEA
- non-protein coding lnc-CDK13-5:1: part of, IEA
- non-protein coding lnc-LMO4-2:18: part of, IEA
- non-protein coding lnc-ANXA3-6:1: part of, IEA
- non-protein coding lnc-RPS4X-1:1: part of, IEA
- non-protein coding lnc-SPINT2-3:1: part of, IEA
- non-protein coding lnc-KMT2C-6:4: part of, IEA
- non-protein coding lnc-TECR-2:2: part of, IEA
- non-protein coding lnc-PITPNB-7:1: part of, IEA
- HSALNT0147377: part of, IEA
- non-protein coding lnc-SRSF6-8:1: part of, IEA
- non-protein coding lnc-ME3-3:1: part of, IEA
- HSALNT0398977: part of, IEA
- non-protein coding lnc-PLXNC1-4:1: part of, IEA
- non-protein coding lnc-NATD1-3:1: part of, IEA
- HSALNT0354350: part of, IEA
- non-protein coding lnc-RAB2B-1:1: part of, IEA
- HSALNT0003474: part of, IEA
- non-protein coding lnc-AHSP-5:7: part of, IEA
- non-protein coding lnc-SRSF11-3:1: part of, IEA
- non-protein coding lnc-C1orf112-2:1: part of, IEA
- HSALNT0145541: part of, IEA
- non-protein coding lnc-TYW1-2:1: part of, IEA
- non-protein coding lnc-CCNL2-2:1: part of, IEA
- non-protein coding lnc-IL10-5:3: part of, IEA
- non-protein coding lnc-ADA2-4:1: part of, IEA
- HSALNT0020314: part of, IEA
- non-protein coding lnc-F11-2:9: part of, IEA
- non-protein coding lnc-APLP1-1:1: part of, IEA
- non-protein coding lnc-FMOD-2:6: part of, IEA
- non-protein coding lnc-C7orf33-6:1: part of, IEA
- non-protein coding lnc-TUBB-15:1: part of, IEA
- HSALNT0025119: part of, IEA
- HSALNT0065933: part of, IEA
- non-protein coding lnc-PGPEP1-1:1: part of, IEA
- non-protein coding lnc-GDAP1L1-3:1: part of, IEA
- non-protein coding lnc-GNA13-6:1: part of, IEA
- HSALNT0354952: part of, IEA
- non-protein coding lnc-ZNF704-2:1: part of, IEA
- non-protein coding lnc-LHFPL3-2:1: part of, IEA
- non-protein coding lnc-CENPS-CORT-6:1: part of, IEA
- non-protein coding lnc-ZFYVE26-5:1: part of, IEA
- non-protein coding lnc-ATF7IP2-7:1: part of, IEA
- HSALNT0236883: part of, IEA
- HSALNT0316956: part of, IEA
- non-protein coding lnc-LETM1-1:1: part of, IEA
- non-protein coding lnc-TBPL1-4:1: part of, IEA
- long non-coding RNA NONHSAT118227.2: part of, IEA
- HSALNT0280569: part of, IEA
- non-protein coding lnc-PPM1D-8:1: part of, IEA
- non-protein coding lnc-ODF3L1-3:1: part of, IEA
- non-protein coding lnc-PQLC2-5:1: part of, IEA
- non-protein coding lnc-NPR1-1:1: part of, IEA
- non-protein coding lnc-RCC1L-5:1: part of, IEA
- non-protein coding lnc-HAUS8-3:1: part of, IEA
- JPX transcript, XIST activator: part of, IEA
- non-protein coding lnc-TBC1D22B-1:1: part of, IEA
- non-protein coding lnc-SPATA31A3-2:1: part of, IEA
- Metazoan signal recognition particle RNA (ENSG00000266191.2): part of, IEA
- non-protein coding lnc-PDYN-1:9: part of, IEA
- non-protein coding lnc-PMS2-5:1: part of, IEA
- non-protein coding lnc-DLX2-4:12: part of, IEA
- non-protein coding lnc-TRIM45-1:10: part of, IEA
- non-protein coding lnc-ITGA2B-1:1: part of, IEA
- non-protein coding lnc-CUL1-1:5: part of, IEA
- HSALNT0386793: part of, IEA
- HSALNT0211627: part of, IEA
- SRP RNA 7SL from Homo sapiens (PDB 7NFX, chain 1): part of, IEA
- non-protein coding lnc-GOLGA6L7-3:1: part of, IEA
- HSALNT0162879: part of, IEA
- non-protein coding lnc-AARD-3:1: part of, IEA
- non-protein coding lnc-CRLF3-5:1: part of, IEA
- HSALNT0376830: part of, IEA
- HSALNT0029208: part of, IEA
- HSALNT0194039: part of, IEA
- non-protein coding lnc-KAT6A-2:1: part of, IEA
- non-protein coding lnc-SOCS2-1:2: part of, IEA
- non-protein coding lnc-EIF1B-1:1: part of, IEA
- HSALNT0057591: part of, IEA
- non-protein coding lnc-LIMD1-4:1: part of, IEA
- non-protein coding lnc-LRMP-7:1: part of, IEA
- KMT2E antisense RNA 1: part of, IEA
- HSALNT0216139: part of, IEA
- non-protein coding lnc-SPRED2-12:1: part of, IEA
- non-protein coding lnc-SLC29A4-5:9: part of, IEA
- HSALNT0196355: part of, IEA
- HSALNT0310075: part of, IEA
- non-protein coding lnc-FAM198A-4:1: part of, IEA
- GJD2 divergent transcript (GJD2-DT): part of, IEA
- non-protein coding lnc-MC2R-3:1: part of, IEA
- non-protein coding lnc-GNLY-3:2: part of, IEA
- non-protein coding lnc-ZYG11B-1:1: part of, IEA
- long non-coding RNA NONHSAT047808.2: part of, IEA
- non-protein coding lnc-NUP85-2:1: part of, IEA
- non-protein coding lnc-ULK4-14:2: part of, IEA
- HSALNT0408045: part of, IEA
- non-protein coding lnc-BCOR-8:1: part of, IEA
- HSALNT0032786: part of, IEA
- non-protein coding lnc-IQCF2-2:1: part of, IEA
- non-protein coding lnc-STK39-4:1: part of, IEA
- non-protein coding lnc-CNN1-2:1: part of, IEA
- non-protein coding lnc-CERS6-2:1: part of, IEA
- HSALNT0018853: part of, IEA
- non-protein coding lnc-KLF18-8:1: part of, IEA
- non-protein coding lnc-SEMA4B-4:1: part of, IEA
- HSALNT0274327: part of, IEA
- HSALNT0196067: part of, IEA
- HSALNT0017287: part of, IEA
- non-protein coding lnc-STX17-3:1: part of, IEA
- non-protein coding lnc-HNRNPAB-6:1: part of, IEA
- TTC9 divergent transcript (TTC9-DT): part of, IEA
- non-protein coding lnc-CXCR5-2:1: part of, IEA
- non-protein coding lnc-CENPO-4:2: part of, IEA
- non-protein coding lnc-ZNF517-1:1: part of, IEA
- non-protein coding lnc-EPB41-1:1: part of, IEA
- non-protein coding lnc-L1TD1-5:1: part of, IEA
- non-protein coding lnc-ACTR3B-2:1: part of, IEA
- LHRI_LNC2064.2: part of, IEA
- non-protein coding lnc-SOCS6-9:1: part of, IEA
- HSALNT0010620: part of, IEA
- non-protein coding lnc-DLX5-4:1: part of, IEA
- non-protein coding lnc-ATP6V1C2-5:3: part of, IEA
- non-protein coding lnc-HACL1-3:1: part of, IEA
- HSALNT0028995: part of, IEA
- non-protein coding lnc-RP9-4:1: part of, IEA
- non-protein coding lnc-TMEM87B-3:1: part of, IEA
- non-protein coding lnc-ANKRD42-2:9: part of, IEA
- non-protein coding lnc-RBM4B-2:1: part of, IEA
- non-protein coding lnc-ACTR2-3:28: part of, IEA
- non-protein coding lnc-SH2D6-2:1: part of, IEA
- HSALNT0126188: part of, IEA
- HSALNT0346373: part of, IEA
- non-protein coding lnc-ZSCAN10-3:28: part of, IEA
- non-protein coding lnc-DIAPH2-6:1: part of, IEA
- HSALNT0398715: part of, IEA
- HSALNT0332045: part of, IEA
- HSALNT0155554: part of, IEA
- non-protein coding lnc-MRPL58-2:1: part of, IEA
- HSALNT0241236: part of, IEA
- non-protein coding lnc-EGF-2:1: part of, IEA
- non-protein coding lnc-HES1-6:1: part of, IEA
- HSALNT0015093: part of, IEA
- non-protein coding lnc-RPA4-1:1: part of, IEA
- HSALNT0382714: part of, IEA
- non-protein coding lnc-TFAP2C-5:1: part of, IEA
- HSALNT0153750: part of, IEA
- long non-coding RNA NONHSAT189323.1: part of, IEA
- non-protein coding lnc-NABP2-3:1: part of, IEA
- non-protein coding lnc-AEBP2-6:1: part of, IEA
- non-protein coding lnc-INSIG2-5:1: part of, IEA
- non-protein coding lnc-HOMER3-1:1: part of, IEA
- non-protein coding lnc-STOX2-7:1: part of, IEA
- non-protein coding lnc-RBBP6-1:4: part of, IEA
- HSALNT0174654: part of, IEA
- non-protein coding lnc-ARIH1-4:1: part of, IEA
- Metazoan signal recognition particle RNA (multiple genes): part of, IEA
- non-protein coding lnc-MDGA1-3:1: part of, IEA
- non-protein coding lnc-HSPA5-4:1: part of, IEA
- non-protein coding lnc-MALT1-6:1: part of, IEA
- non-protein coding lnc-CIR1-4:1: part of, IEA
- non-protein coding lnc-C1orf21-4:1: part of, IEA
- HSALNT0015843: part of, IEA
- HSALNT0147373: part of, IEA
- non-protein coding lnc-CDY1B-8:1: part of, IEA
- HSALNT0314946: part of, IEA
- non-protein coding lnc-IER5L-3:1: part of, IEA
- HSALNT0032899: part of, IEA
- non-protein coding lnc-ABCC6-10:1: part of, IEA
- HSALNT0050357: part of, IEA
- non-protein coding lnc-SRR-6:1: part of, IEA
- non-protein coding lnc-KLF4-3:2: part of, IEA
- HSALNT0282563: part of, IEA
- HSALNT0287588: part of, IEA
- HSALNT0243112: part of, IEA
- non-protein coding lnc-CYTH1-3:1: part of, IEA
- HSALNT0110836: part of, IEA
- lncAB547.1: part of, IEA
- non-protein coding lnc-REST-8:1: part of, IEA
- HSALNT0031174: part of, IEA
- non-protein coding lnc-POLR3A-3:1: part of, IEA
- HSALNT0023780: part of, IEA
- HSALNT0360255: part of, IEA
- HSALNT0243107: part of, IEA
- HSALNT0006048: part of, IEA
- non-protein coding lnc-CCDC149-2:1: part of, IEA
- HSALNT0275069: part of, IEA
- HSALNT0365165: part of, IEA
- non-protein coding lnc-ZNF337-2:1: part of, IEA
- non-protein coding lnc-TRMT1-1:1: part of, IEA
- HSALNT0054143: part of, IEA
- non-protein coding lnc-F2RL2-4:1: part of, IEA
- non-protein coding lnc-HERC4-3:1: part of, IEA
- non-protein coding lnc-MLF2-1:1: part of, IEA
- HSALNT0193332: part of, IEA
- HSALNT0158337: part of, IEA
- non-protein coding lnc-HVCN1-1:1: part of, IEA
- HSALNT0250594: part of, IEA
- HSALNT0310063: part of, IEA
- non-protein coding lnc-SPATA31A6-3:2: part of, IEA
- novel transcript, antisense to SHANK3: part of, IEA
- non-protein coding lnc-SET-1:1: part of, IEA
- HSALNT0184938: part of, IEA
- long non-coding RNA NONHSAT169468.1: part of, IEA
- non-protein coding lnc-C9orf131-2:1: part of, IEA
- non-protein coding lnc-GOLGA8H-5:1: part of, IEA
- non-protein coding lnc-RUNDC1-3:1: part of, IEA
- HSALNT0264856: part of, IEA
- HSALNT0018854: part of, IEA
- HSALNT0258054: part of, IEA
- HSALNT0303566: part of, IEA
- HSALNT0342456: part of, IEA
- non-protein coding lnc-ARC-2:1: part of, IEA
- non-protein coding lnc-GLUD1-6:1: part of, IEA
- HSALNT0261001: part of, IEA
- non-protein coding lnc-MCM8-2:1: part of, IEA
- non-protein coding lnc-TMEM212-5:1: part of, IEA
- non-protein coding lnc-SPOPL-17:1: part of, IEA
- non-protein coding lnc-TLDC2-2:1: part of, IEA
- HSALNT0228377: part of, IEA
- non-protein coding lnc-FAM69A-1:1: part of, IEA
- non-protein coding lnc-SAMD9-1:1: part of, IEA
- non-protein coding lnc-COX6C-2:1: part of, IEA
- non-protein coding lnc-BCL11B-6:1: part of, IEA
- non-protein coding lnc-HSPB8-6:1: part of, IEA
- HSALNT0281429: part of, IEA
- HSALNT0126059: part of, IEA
- HSALNT0017286: part of, IEA
- novel transcript, sense overlapping SMTN: part of, IEA
- non-protein coding lnc-MFAP3-2:1: part of, IEA
- HSALNT0103416: part of, IEA
- HSALNT0224776: part of, IEA
- non-protein coding lnc-NUDT12-12:1: part of, IEA
- non-protein coding lnc-TTPA-8:1: part of, IEA
- non-protein coding lnc-LRR1-1:4: part of, IEA
- HSALNT0072612: part of, IEA
- HSALNT0051488: part of, IEA
- non-protein coding lnc-CTNNA2-6:1: part of, IEA
- HSALNT0010207: part of, IEA
- non-protein coding lnc-ZNF365-2:1: part of, IEA
- HSALNT0232586: part of, IEA
- non-protein coding lnc-LHFPL3-2:2: part of, IEA
- non-protein coding lnc-LPIN1-5:1: part of, IEA
- HSALNT0200592: part of, IEA
- HSALNT0376821: part of, IEA
- HSALNT0028997: part of, IEA
- non-protein coding lnc-NRN1-2:1: part of, IEA
- HSALNT0357374: part of, IEA
- HSALNT0243144: part of, IEA
- HSALNT0354502: part of, IEA
- non-protein coding lnc-ANKRD13C-2:1: part of, IEA
- non-protein coding lnc-TTC9-2:1: part of, IEA
- HSALNT0175986: part of, IEA
- non-protein coding lnc-PPIC-4:1: part of, IEA
- non-protein coding lnc-RHEB-1:1: part of, IEA
- long non-coding RNA NONHSAT118229.2: part of, IEA
- non-protein coding lnc-C6orf229-5:1: part of, IEA
- HSALNT0228487: part of, IEA
- non-protein coding lnc-CACNG5-3:1: part of, IEA
- non-protein coding lnc-MLXIP-12:8: part of, IEA
- non-protein coding lnc-IFT74-5:1: part of, IEA
- HSALNT0250596: part of, IEA
- HSALNT0035052: part of, IEA
- non-protein coding lnc-ZNF786-2:1: part of, IEA
- non-protein coding lnc-LMO7DN-5:1: part of, IEA
- HSALNT0363519: part of, IEA
- non-protein coding lnc-CRTAP-2:1: part of, IEA
- non-protein coding lnc-ZNF786-2:2: part of, IEA
- non-protein coding lnc-ARSE-3:1: part of, IEA
- non-protein coding lnc-CTBP2-6:1: part of, IEA
- HSALNT0406985: part of, IEA
- non-protein coding lnc-FAM83D-1:1: part of, IEA
- non-protein coding lnc-LMTK2-2:1: part of, IEA
- long intergenic non-protein coding RNA 352 (LINC00352): part of, IEA
- HSALNT0291833: part of, IEA
- HSALNT0296146: part of, IEA
- HSALNT0226878: part of, IEA
- non-protein coding lnc-PSIP1-2:1: part of, IEA
- non-protein coding lnc-SIPA1L1-2:10: part of, IEA
- non-protein coding lnc-NPBWR1-10:1: part of, IEA
- non-protein coding lnc-SSR1-2:1: part of, IEA
- HSALNT0376835: part of, IEA
- HSALNT0218398: part of, IEA
- non-protein coding lnc-CTPS2-2:1: part of, IEA
- non-protein coding lnc-PPP1R32-3:1: part of, IEA
- non-protein coding lnc-ATP6AP2-15:1: part of, IEA
- HSALNT0017439: part of, IEA
- HSALNT0351359: part of, IEA
- non-protein coding lnc-DNAJC12-4:1: part of, IEA
- HSALNT0242867: part of, IEA
- HSALNT0237248: part of, IEA
- non-protein coding lnc-FMOD-2:2: part of, IEA
- HSALNT0369598: part of, IEA
- non-protein coding lnc-ARHGEF15-1:1: part of, IEA
- HSALNT0094499: part of, IEA
- non-protein coding lnc-MED29-1:1: part of, IEA
- non-protein coding lnc-ADAP2-2:1: part of, IEA
- HSALNT0110289: part of, IEA
- novel transcript, antisense to ADAM11 and DBF4B and LOF:DBF4B: part of, IEA
- non-protein coding lnc-STX8-1:2: part of, IEA
- non-protein coding lnc-H1FOO-1:1: part of, IEA
- HSALNT0229061: part of, IEA
- HSALNT0020315: part of, IEA
- non-protein coding lnc-DISC1-6:1: part of, IEA
- non-protein coding lnc-SMIM26-4:1: part of, IEA
- non-protein coding lnc-CELA3B-1:1: part of, IEA
- non-protein coding lnc-KIF5B-1:1: part of, IEA
- non-protein coding lnc-ZSCAN10-3:35: part of, IEA
- non-protein coding lnc-LRR1-1:3: part of, IEA
- non-protein coding lnc-ZNF653-1:1: part of, IEA
- HSALNT0227450: part of, IEA
- non-protein coding lnc-PABPC4L-12:1: part of, IEA
- long intergenic non-protein coding RNA 499: part of, IEA
- HSALNT0301176: part of, IEA
- PREDICTED lncRNA (TCONS_00100427): part of, IEA
- HSALNT0100309: part of, IEA
- non-protein coding lnc-TUBB8-4:1: part of, IEA
- non-protein coding lnc-TRIM45-1:12: part of, IEA
- HSALNT0036054: part of, IEA
- non-protein coding lnc-OR2J1-14:2: part of, IEA
- non-protein coding lnc-CLEC18B-2:5: part of, IEA
- non-protein coding lnc-CDC27-2:14: part of, IEA
- non-protein coding lnc-ZSCAN10-3:48: part of, IEA
- AQP4 antisense RNA 1: part of, IEA
- non-protein coding lnc-SOS1-2:1: part of, IEA
- HSALNT0251273: part of, IEA
- non-protein coding lnc-ARF6-1:1: part of, IEA
- non-protein coding lnc-CNTLN-4:1: part of, IEA

GO term: signal recognition particle, endoplasmic reticulum targeting
A ribonucleoprotein particle of 325 kDa composed of a 7S (300 nucleotide) RNA molecule and a complex of six different polypeptides. This binds both to the N-terminal signal peptide for proteins destined for the endoplasmic reticulum as they emerge from the large ribosomal subunit and also to the ribosome. This binding arrests further translation thereby preventing the proteins from being released into the cytosol. The SRP-ribosome complex then diffuses to the endoplasmic reticulum where it is bound to the signal recognition particle receptor, which allows resumption of protein synthesis and facilitates the passage of the growing polypeptide chain through the translocon. Through a process involving GTP hydrolysis, the SRP-SRP receptor complex dissociates and SRP returns to the cytosol. Of the six polypeptides of SRP the 54 kDa subunit (SRP54) is the central player. It contains an N-terminal GTPase domain and a C-terminal domain that binds directly to the signal peptide and the SRP RNA. Examples of this component are found in Mus musculus, Saccharomyces cerevisiae and Arabidopsis thaliana.
Identifier: GO:0005786
Synonyms: signal sequence receptor complex; SRP
Parent terms: is a signal recognition particle
